Organism: Canis lupus familiaris
Source: Gene Ontology annotations
Aspect: biological process
Evidence codes: IEA electronic annotation

Genes annotated directly: involved in, IEA (4):
DNAAF11, DNAH11, EFCAB7, ODAD4

GO term: protein localization to motile cilium
A process in which a protein is transported to, or maintained in, a location within a motile cilium.
Identifier: GO:0120229
Parent terms: is a protein localization to cilium
